# Hydrogenosome

Organism: Homo sapiens
Source: Harmonizome dataset COMPARTMENTS Text-mining Protein Localization Evidence Scores 2025
Set type: cellular component
Association: protein-cellular component associations from automated text-mining of biomedical literature
Measurement: association by text-mining

A spherical, membrane-bounded organelle found in some anaerobic protozoa, which participates in ATP and molecular hydrogen formation. (Gene Ontology, GO_0042566)

Genes (430):
NFS1, SAMM50, ISCU, TOMM40, DNAJC19, TIMM17A, HSPD1, LYRM4, NFU1, FXN, NUBP2, FDX1, HSCB, NUBPL, TIMM44, TIMM9, TOMM70, HSPA4, CIAO3, ISCA2, PAPSS2, PAPSS1, TOMM22, TOMM6, TOMM7,
ISCA1, ACO2, HSPE1, GCSH, ACO1, HSPA9, TIMM8A, TIMM10, MMS19, TIMM21, GRPEL1, IBA57, TIMM50, PMPCB, TOMM5, CHCHD4, CYB5B, PMPCA, TIMM13, CYB5A, SHMT1, PPA2, R3HCC1L, SHMT2, LINS1,
TOMM20, NNT, PCDHB16, YAE1, MYBPH, LGMN, ABCE1, SUCLG1, GBE1, CIAPIN1, PTGS1, PPA1, GLRX5, PCDHGA5, BLVRB, SLC25A40, ETFDH, OCA2, LOC102724560, SUCNR1, TAAR6, ST20-MTHFS, GFER, ACSS1, OXCT1,
PEX3, RPL6, ACCS, LMLN, MYB, VDAC1, SLC25A21, CIAO2A, FAM20C, LDHD, FDXR, ACSS2, CIAO2B, LAP3, ACSL5, ACSL6, CCNI, CIAO1, PXMP4, GLDC, OTC, LTF, AGXT, OXA1L, VDAC2,
FIS1, RNF138, TBL1X, IDH2, CYCS, CES1, MPC2, AK2, CRYZ, NTSR1, PELO, TMEM135, ANKFY1, IMMT, ELP6, POLR2A, NIM1K, TFR2, GAPDH, NUDT16, NDUFV1, DHFR, RPS10, KRT37, AASDH,
IDH1, SLC25A20, DNM1, FBF1, LDLR, ACOT12, MCEE, TXN2, PAOX, XPNPEP3, RPL21, SDHAF3, DNAJC11, COX11, APOO, GPT, DHFR2, PRB2, MTRR, RPS3, ACYP2, STOML3, SLC25A12, PEX19, SLC27A2,
RPL23A, SDHA, CTSL, MTCH1, PEX6, OGDH, SDHD, ARMCX3, BOLA1, ETFB, TIMM29, GH2, AHCY, PCCB, PEX16, RPS8, HSP90AB1, SDHB, RPS12, COX4I1, MICOS13, HSP90AA1, COX15, ATP12A, ATP4A,
MAEA, TAMM41, HSPB6, BOLA2B, TM9SF4, PSAT1, PSPH, EEF1A2, GK2, TPI1, PEX13, MPC1, BCKDK, RPS13, GK, LIPT1, CHCHD3, ACSL1, ADH1A, NLRP3, PDCD11, RPS2, CPNE1, EEF1A1, ALDH5A1,
CDIPT, TRIT1, PEX11A, GNPDA2, ROMO1, ACTN3, MGARP, ADI1, RGPD8, IDH3B, ACOX1, PCDHB11, PEX12, ADH1C, ARFIP2, TRPM5, RHOT2, VPS35, TIMM22, GLRX, PDHB, GLYATL1, SEC61A1, PXDN, DNAH8,
SLC25A37, ACTN1, CS, MFF, MPV17, PROC, PXDNL, ERCC2, CTDSP1, PHF12, ETFA, BOLA3, EXT2, PSPC1, RTEL1, MED12, MTHFD1, TRIM31, PPIA, SLC38A1, TTBK2, U2AF1L4, MIX23, SLC6A11, DNM1L,
RPS14, SLC6A13, SUCLA2, ERV3-1, TIMM23, TOMM34, STX16, AK1, ERVFRD-1, GNPDA1, ATP5PD, SLC25A34, SEC13, LDHAL6A, SULT1C3, PEX10, HASPIN, CFAP74, CLPX, RPL30, FECH, RPS11, TSTD1, JAKMIP3, RPS19,
CBLIF, SLC25A45, ERVW-1, TUB, UQCRFS1, PEX26, GUCA1C, PEX7, LIAS, LDHAL6B, DHODH, POLR2H, SMPD2, POLD1, AFG1L, FPGS, SULT1B1, SULT1C4, MTFMT, SDHC, FN1, STARD3, NUP188, RASD1, YME1L1,
ECI2, LETM2, PEX5, PPWD1, CHCHD6, CYP51A1, TXNRD2, FFAR3, NHLRC1, SOAT1, SF3A3, PIWIL1, LCLAT1, POLG2, OAT, DICER1, TNFRSF17, TPGS1, MICU1, PKM, PFKL, KDELR1, KLK15, SRP72, SLC25A46,
COX10, KRTAP11-1, EXT1, EFNA5, TM9SF3, ACTN2, ATP5PO, CISD1, TRAK1, COX17, ECH1, KAT6B, MYC, BRIP1, NDOR1, LETMD1, LOC112694756, ADGRL3, CPA5, CCN6, SNRPD3, NDC1, PPIG, ZFPL1, PFKP,
TFRC, GSX2, ALG11, LACC1, DISC1, PGM3, RHOT1, GOLGA8B, LDHC, TFAM, IFRD2, ARSL, GABARAPL2, SMG1, RPS6KA2, SLC35B3, SFXN2, PPID, SFXN5, CENPV, BNIP1, GNPAT, PIWIL4, NLRP2B, TBPL1,
ADH5, GABARAPL1, PDCL3, AIG1, GCAT, MCUB, RPL14, MTR, RPL15, PLA2G1B, TXNRD3, SHANK3, G6PC3, ARMC10, SLC25A2, GLE1, TUBE1, DNLZ, G6PC2, NXT2, CDK12, PFKM, OTOR, GLRX3, PSMD5,
GLYCTK, PHGDH, CHRAC1, CRMP1, ENTPD2, AGK, MIURF, FUNDC1, DHX9, SFXN3, SLC25A27, SFXN4, CCL20, RUMY1, MTCH2, NDUFS1, CLPB, SPARC, MMUT, TAF1, LGALS14, RPS24, PLD5, CPT2, LSM4,
WWTR1, RPS6KA3, LOC100288966, CCT3, TXNL4A

Link: http://amigo.geneontology.org/amigo/term/GO:0042566
